# spondyloepimetaphyseal dysplasia with joint laxity type 2

Organism: Danio rerio
Source: Alliance of Genome Resources disease annotations
Evidence codes: IEA electronic annotation

A spondyloepimetaphyseal dysplasia with joint laxity characterized by short stature, distinctive midface retrusion, progressive knee malalignment, generalized ligamentous laxity, multiple joint dislocations, and mild spinal deformity that has material basis in heterozygous mutation in KIF22 on chromosome 16p11.2.

Associated genes (1):
- kif22 (kinesin family member 22): implicated via orthology, IEA based on KIF22 (Hsa)

Identifier: DOID:0112199
Synonyms: KIF22-related condition; SEMDJL2; SEMD-MD; spondyloepimetaphyseal dysplasia with joint laxicity, Hall type; spondyloepimetaphyseal dysplasia with joint laxity, Hall type; spondyloepimetaphyseal dysplasia with joint laxity, leptodactylic type
Parent terms: is a autosomal dominant disease; is a spondyloepimetaphyseal dysplasia with joint laxity
